Gene set: Thin Cerebral Cortex MP:0006254
Species: Mus musculus
Database: Enrichr library MGI Mammalian Phenotype Level 4 2024
Set type: genes associated with a phenotype
Resource: http://www.informatics.jax.org/

Genes (96):
- Ak7 (adenylate kinase 7)
- Hap1 (huntingtin-associated protein 1)
- Arfgef1 (ARF guanine nucleotide exchange factor 1)
- Arhgap33 (Rho GTPase activating protein 33)
- Arhgap5 (Rho GTPase activating protein 5)
- Arid1b (AT-rich interaction domain 1B)
- Arl6 (ADP-ribosylation factor-like 6)
- Asns (asparagine synthetase)
- Aspm (abnormal spindle microtubule assembly)
- B4galt2 (UDP-Gal:betaGlcNAc beta 1,4- galactosyltransferase, polypeptide 2)
- Bbs1 (Bardet-Biedl syndrome 1)
- Bbs2 (Bardet-Biedl syndrome 2)
- Bbs4 (Bardet-Biedl syndrome 4)
- Bbs7 (Bardet-Biedl syndrome 7)
- Bicd2 (BICD cargo adaptor 2)
- Bloc1s2 (biogenesis of lysosomal organelles complex-1, subunit 2)
- Braf (B-Raf proto-oncogene, serine/threonine kinase)
- Ccno (cyclin O)
- Cdk5rap2 (CDK5 regulatory subunit associated protein 2)
- Cdon (cell adhesion associated, oncogene regulated)
- Cep55 (centrosomal protein 55)
- Cep63 (centrosomal protein 63)
- Chmp1a (charged multivesicular body protein 1A)
- Clp1 (CLP1, cleavage and polyadenylation factor I subunit)
- Csmd3 (CUB and Sushi multiple domains 3)
- Cul3 (cullin 3)
- Disc1 (disrupted in schizophrenia 1)
- Dmrta2 (doublesex and mab-3 related transcription factor like family A2)
- Dnaaf2 (dynein, axonemal assembly factor 2)
- Dnah5 (dynein, axonemal, heavy chain 5)
- Dscam (DS cell adhesion molecule)
- Dync1h1 (dynein cytoplasmic 1 heavy chain 1)
- Eef1d (eukaryotic translation elongation factor 1 delta)
- Egfr (epidermal growth factor receptor)
- Elp2 (elongator acetyltransferase complex subunit 2)
- Eml1 (echinoderm microtubule associated protein like 1)
- Fgf2 (fibroblast growth factor 2)
- Foxg1 (forkhead box G1)
- Frs2 (fibroblast growth factor receptor substrate 2)
- Fzd3 (frizzled class receptor 3)
- Gatad2b (GATA zinc finger domain containing 2B)
- Gli3 (GLI-Kruppel family member GLI3)
- Gnb1 (guanine nucleotide binding protein (G protein), beta 1)
- Hcfc1 (host cell factor C1)
- Hivep2 (human immunodeficiency virus type I enhancer binding protein 2)
- Hnrnpa3 (heterogeneous nuclear ribonucleoprotein A3)
- Hydin (HYDIN, axonemal central pair apparatus protein)
- Jam3 (junction adhesion molecule 3)
- Katnb1 (katanin p80 (WD40-containing) subunit B 1)
- Kif14 (kinesin family member 14)
- Kif20b (kinesin family member 20B)
- L1cam (L1 cell adhesion molecule)
- Lamc1 (laminin, gamma 1)
- Lig4 (ligase IV, DNA, ATP-dependent)
- Lrrtm1 (leucine rich repeat transmembrane neuronal 1)
- Magoh (mago homolog, exon junction complex core component)
- Manf (mesencephalic astrocyte-derived neurotrophic factor)
- Marcksl1 (MARCKS-like 1)
- Mast1 (microtubule associated serine/threonine kinase 1)
- Mcph1 (microcephaly, primary autosomal recessive 1)
- Minpp1 (multiple inositol polyphosphate histidine phosphatase 1)
- Mkks (McKusick-Kaufman syndrome)
- Nrdc (nardilysin convertase)
- Odad3 (outer dynein arm docking complex subunit 3)
- Ophn1 (oligophrenin 1)
- Pax6 (paired box 6)
- Pcdh9 (protocadherin 9)
- Pcnt (pericentrin (kendrin))
- Pdcd6ip (programmed cell death 6 interacting protein)
- Pex13 (peroxisomal biogenesis factor 13)
- Phf21b (PHD finger protein 21B)
- Polb (polymerase (DNA directed), beta)
- Pomgnt1 (protein O-linked mannose beta 1,2-N-acetylglucosaminyltransferase)
- Ppil1 (peptidylprolyl isomerase (cyclophilin)-like 1)
- Ppt1 (palmitoyl-protein thioesterase 1)
- Prrt2 (proline-rich transmembrane protein 2)
- Psph (phosphoserine phosphatase)
- Ranbp1 (RAN binding protein 1)
- Rps7 (ribosomal protein S7)
- Rsph9 (radial spoke head 9 homolog (Chlamydomonas))
- Sema3a (sema domain, immunoglobulin domain (Ig), short basic domain, secreted, (semaphorin) 3A)
- Slc9a6 (solute carrier family 9 (sodium/hydrogen exchanger), member 6)
- Smarcb1 (SWI/SNF related BAF chromatin remodeling complex subunit B1)
- Sox11 (SRY (sex determining region Y)-box 11)
- Tcf4 (transcription factor 4)
- Thap11 (THAP domain containing 11)
- Tmem161b (transmembrane protein 161B)
- Tubb2b (tubulin, beta 2B class IIB)
- Tubg1 (tubulin, gamma 1)
- Vcp (valosin containing protein)
- Wasf1 (WASP family, member 1)
- Wdfy3 (WD repeat and FYVE domain containing 3)
- Wdr62 (WD repeat domain 62)
- Xrcc4 (X-ray repair complementing 4)
- Zic2 (zinc finger protein of the cerebellum 2)
- Zmynd10 (zinc finger, MYND domain containing 10)
